Organism: Sus scrofa
Source: Gene Ontology annotations
Aspect: biological process
Evidence codes: IEA electronic annotation

Genes annotated directly: involved in, IEA (4):
GPS2, ASXL2, PTGIS, ALOX15B

GO term: positive regulation of peroxisome proliferator activated receptor signaling pathway
Any process that activates or increases the frequency, rate or extent of the peroxisome proliferator activated receptor signaling pathway.
Identifier: GO:0035360
Synonyms: positive regulation of peroxisome proliferator activated receptor signalling pathway; positive regulation of peroxisome proliferator-activated receptor signaling pathway; positive regulation of PPAR signaling pathway
Parent terms: is a regulation of peroxisome proliferator activated receptor signaling pathway; is a positive regulation of intracellular signal transduction
Regulates: positively regulates peroxisome proliferator activated receptor signaling pathway
